# NCI-H1869

Organism: Homo sapiens
Source: Harmonizome dataset COSMIC Cell Line Gene Mutation Profiles
Set type: cell line
Association: gene-cell line associations by mutation of gene in cell line
Measurement: gene mutation by data aggregation

disease: squamous cell carcinoma (lung primary) (Cell Line Ontology, CLO_0008024)

Genes (369):
A2M ABCA10 ABCA13 ABHD1 ACTC1 ADAM21 ADAMTS14 ADAMTSL2 ADAMTSL3 ADGRB3 ADGRV1 ADSS1 AGMO AHCTF1 AHNAK2 ALG12 ALLC ALPK2 ALPP AMHR2 ANKRD50 ANXA5 AP1G2 APOL5 ARFGEF3
ARHGAP22 ARHGEF12 ARID1A ASPM ATAD2B BAIAP2L1 BMP5 BRD9 BTN2A1 CACNA1G CAPN2 CD163L1 CD226 CDH18 CDSN CFAP251 CHRNB3 CINP CIRSR CLCA1 CLCC1 CLDN22 CLTC CMYA5 CNGB3
CNTNAP2 COL15A1 COL5A1 COL7A1 COX5B CPA6 CPM CR2 CRIP1 CSMD1 CSMD2 CSMD3 CTNNA3 CTSK CYFIP1 CYP11A1 CYP3A7 DAB2 DCAF8 DDHD2 DDX10 DDX12P DGKB DLC1 DNAH1
DNAH17 DNAH3 DNAH5 DNAH9 DOCK2 DPEP1 DPP10 DSP DST EPDR1 EPS8 ERBB4 ERCC5 ERO1B ESRP1 EVI5L EXO1 F11 FAM107B FAM117A FAM169A FAM219A FAM76B FAM91A1 FASTKD4
FCMR FER1L6 FOXA3 FOXO1 FOXRED1 FRG2 FRMD5 FRMPD2 FSHR GABRA4 GABRB1 GALNT13 GATA4 GCNT4 GLRA3 GLYCTK GPR37 GRM2 GUCA1A H2AX H2BC4 HAUS3 HCN1 HEPACAM HERPUD1
HFM1 ICE1 IFIT2 IFT172 IL16 IL1RAPL2 IL31 IMPG1 INSM2 INTS2 ITGB4 ITIH3 ITPR3 ITPRID2 KAT6A KCNA10 KCNA3 KCNAB1 KDM4C KDM7A KERA KIAA0825 KIF13B KIF1A KLB
KLHDC8A KLHL22 KMT2C KRT71 KRTAP10-3 LILRA3 LMBRD2 LMO4 LRCH1 LRFN1 LRP1 LY75 MACO1 MAGEA11 MAP3K9 MAPK10 MAPRE3 MBD3 MBD5 MBTD1 ME1 MET MFAP3 MFSD11 MFSD12
MKI67 MKX MLLT10 MMP13 MPP2 MRGPRG MRPS18B MSH4 MTA3 MTMR12 MUC16 MUC3A MUC3B MUC4 MYH3 MYLK MYO18B MYT1L NALCN NAV2 NCKAP5 NDUFA6 NEDD4 NID1 NINJ2
NLRP3 NOL8 NPHS2 NPR3 NTRK3 NUP93 NWD2 OAS2 OC90 OGDH OLFML2B OPCML OR13C5 OR2B2 OR2T34 OR52K1 OR6F1 OR6N2 OR8H3 OR8U1 OTUD6B OTULIN P3H3 PARD3 PARP8
PCDHA2 PCDHB4 PCLO PEX16 PFAS PKHD1 PLA2R1 PLPP4 POLE PPT1 PRB4 PRICKLE1 PRND PROCA1 PRRC2B PTPN12 PTPRC R3HDM1 RALGPS2 RASAL3 RBM39 RETREG1 REV1 RGS12 RHOXF1
RIBC1 RICTOR RNF139 RUBCNL RYR1 RYR2 S100A11 SAAL1 SACK1H SBF2 SCAF8 SCN1A SEC13 SEC14L3 SEMG2 SERPINA10 SERTAD4 SFTPD SGCG SH3BP5 SLAIN2 SLC14A1 SLC25A31 SLC25A32 SLC35E3
SLC38A10 SLC45A4 SLC47A1 SLC5A8 SLC6A16 SLC8A3 SLC9C1 SLIT3 SMARCAL1 SMURF1 SNTB1 SNTG2 SNX18 SPARCL1 SPATA1 SPEF2 SPG11 SPNS2 SPRR2G SPRYD3 SPTA1 SRPRA STAB1 STAB2 STARD6
STAT5B STEAP4 STYXL2 SULT4A1 SUOX SYT1 TATDN1 TBCCD1 TBCK TBX20 TCEAL9 TCF4 TCP11L1 TDP1 TFCP2L1 TFPI THOC2 TIAM1 TKFC TLR4 TMC2 TMED6 TMEM106C TMEM163 TMEM209
TMEM39B TMPRSS11F TOE1 TOP2B TP53 TRAF3 TRANK1 TRAPPC10 TREX1 TTN TXN2 UBC UGT2B28 UGT2B4 ULK4 UNC5C UNC80 UPB1 USP4 VASN WARS2 WDFY3 WDR24 WDR49 WDR97
WFS1 WNK3 XIRP2 YTHDC1 YTHDC2 ZFP57 ZFR2 ZFYVE28 ZHX3 ZNF10 ZNF2 ZNF236 ZNF525 ZNF713 ZNF721 ZNF76 ZNF804A ZNF804B ZSCAN31
